# sensory system cancer

Organism: Homo sapiens
Source: DISEASES (Jensen lab), knowledge channel; confidence from 1 to 5

A nervous system cancer that is located in the sensory system.

Genes annotated directly (3):
- AADAC (arylacetamide deacetylase): confidence 5, MedlinePlus
- MYCN (MYCN proto-oncogene, bHLH transcription factor): confidence 5, MedlinePlus
- RB1 (RB transcriptional corepressor 1): confidence 5, MedlinePlus

Identifier: DOID:0060116
Parent terms: is a sensory system disease; is a nervous system cancer; is a Somatosensory Disorders
Child terms with annotated genes: ocular cancer (3)
